# orofacial cleft 6

Organism: Rattus norvegicus
Source: Alliance of Genome Resources disease annotations
Evidence codes: IEA electronic annotation

An orofacial cleft that has material basis in variation in an enhancer of the IRF6 gene on chromosome 1q32.

Associated genes (1):
- Irf6 (interferon regulatory factor 6): implicated via orthology, IEA based on IRF6 (Hsa)

Identifier: DOID:0080593
Synonyms: OFC6
Parent terms: is a orofacial cleft; is a autosomal dominant disease
